Organism: Homo sapiens
Source: miEAA, miRPathDB Reactome mature

microRNAs (104):
hsa-miR-31-5p hsa-miR-3940-5p hsa-miR-206 hsa-miR-138-5p hsa-miR-760 hsa-miR-18a-3p hsa-miR-585-3p hsa-miR-4766-5p hsa-miR-205-5p hsa-miR-4483 hsa-miR-30c-5p hsa-miR-6802-5p hsa-miR-15b-5p hsa-miR-216b-5p hsa-miR-4524a-5p hsa-miR-4524b-5p hsa-miR-20a-5p hsa-miR-6745 hsa-miR-484 hsa-miR-5003-5p hsa-miR-221-3p hsa-miR-371b-3p hsa-miR-885-5p hsa-miR-30a-3p hsa-miR-125a-5p
hsa-miR-363-5p hsa-miR-185-5p hsa-miR-324-5p hsa-miR-200c-5p hsa-miR-4507 hsa-miR-98-5p hsa-miR-877-5p hsa-miR-4649-5p hsa-miR-125b-5p hsa-miR-17-5p hsa-miR-195-5p hsa-miR-192-5p hsa-let-7e-5p hsa-miR-1276 hsa-miR-708-5p hsa-miR-6822-3p hsa-miR-1293 hsa-miR-203a-5p hsa-miR-6507-3p hsa-miR-5693 hsa-miR-203a-3p hsa-miR-15a-5p hsa-miR-26a-5p hsa-miR-6748-5p hsa-miR-425-5p
hsa-miR-1200 hsa-miR-100-5p hsa-miR-146a-3p hsa-miR-34a-5p hsa-miR-24-3p hsa-miR-212-3p hsa-miR-154-5p hsa-miR-1825 hsa-miR-550a-3p hsa-miR-4324 hsa-miR-6766-5p hsa-miR-323a-3p hsa-miR-3616-3p hsa-miR-99a-5p hsa-miR-196b-5p hsa-miR-92a-1-5p hsa-miR-651-3p hsa-miR-378a-3p hsa-miR-92a-3p hsa-miR-93-5p hsa-miR-222-3p hsa-miR-149-5p hsa-miR-296-3p hsa-miR-451a hsa-miR-4718
hsa-miR-215-5p hsa-miR-652-3p hsa-miR-8078 hsa-miR-22-3p hsa-miR-497-5p hsa-miR-423-3p hsa-miR-6765-5p hsa-miR-6756-5p hsa-miR-503-5p hsa-miR-208b-3p hsa-miR-186-5p hsa-miR-16-5p hsa-miR-148a-3p hsa-miR-6839-3p hsa-miR-668-3p hsa-miR-3148 hsa-miR-544b hsa-miR-449a hsa-let-7a-5p hsa-miR-365a-3p hsa-miR-193b-3p hsa-let-7b-5p hsa-miR-196a-5p hsa-miR-184 hsa-miR-653-5p
hsa-miR-6729-5p hsa-miR-8057 hsa-miR-646 hsa-miR-615-3p

microRNA set: Cell Cycle Mitotic
